# hsa-miR-1307-5p

Organism: Homo sapiens
Source: DIANA-TarBase v9

Targets supported by HITS-CLIP (20):
DHX15 TPM4 TOM1 MRFAP1L1 MYT1L NUP93 OGT NCOA6 NBR1 IRX3 RAB23 PRKDC NME1-NME2 PIM3 BMI1 NME2 JARID2 RPL37 MEGF9 NAV1

Targets supported by HITS-CLIP, PAR-CLIP (7):
FBXO32 ADGRL1 EZR SF3B3 NMT1 H4C2 KCTD1

Targets supported by PAR-CLIP (427):
IRS1, CAV1, LYST, TMCO1, DHX30, VASP, MLLT1, DOCK7, ZNF12, WDR82, TNRC6A, RNF141, POMT1, HNRNPD, WIPI2, LMTK2, PUM2, PSENEN, VIRMA, RNF40, KIF20A, ZNF646, IER2, LRRC59, CIZ1,
DOT1L, MON1B, PDRG1, ATRN, POLR3H, WWC1, PPP4C, TGM2, E2F2, PLCB3, SMC1A, RAB25, ABCA2, ATXN1L, ZNF106, KTI12, SGPP1, DHCR24, FXR2, MOGS, PCDH7, MDN1, HTT, SH3BP4, IL27RA,
PLXND1, WDR43, MBD3, CDC50B, PIGC, PLXNA1, ENSG00000263020, DYNC1H1, PDXK, CAMSAP3, SARS1, HAPSTR1, IPO4, POLR2E, APEX1, SPEG, THRAP3, NFE2L1, IMP4, U2AF2, OAT, HSP90AB1, CHD6, NPAS2, MCL1,
UBC, PABPN1, HDLBP, SLC1A5, RREB1, NSD2, PTPRF, H2AZ1, NR1H2, TNPO1, DDB1, PPRC1, SRSF2, FBXL18, SPRING1, SETD1B, TPGS2, DDX39B, SNAPC4, C22orf39, CDH1, DNPEP, ARL6IP4, AIMP1, ZBTB21,
PLEC, CDCA7, SLC16A3, EXOC8, TGFBI, HECTD1, ZNF768, IDH3B, SMAGP, TRMT112, USP22, ZZEF1, AMFR, LIMK1, PNN, PRC1, CCNF, CDH22, CGN, PPIE, DVL1, ARRB2, SETD5, MYH9, NDFIP1,
MYO18A, TATDN2, SLC44A2, CANX, MAZ, ZMAT2, TKT, EFHD2, NR2F2, JMJD8, ZFP36L1, FBL, CLSTN1, SCRN1, ALKBH5, BCL9L, GRPEL2, SLC25A25, PLPP6, SEC16A, HSPA8, B3GNT2, TMEM259, CMPK1, NEU1,
TAOK2, ACTB, NR2C2, TGFBRAP1, MSL1, SERBP1, PRDX4, MARS2, RBM15, WAC, ASH1L, RBM14, BAG6, ZFHX3, ATP2A2, CLASRP, DYRK1A, FASN, UBE2C, PIP5K1C, GALNT2, DHX34, ZMIZ1, NUP205, CENPB,
CLUH, MATR3, KLHL21, ACO2, H3-3B, KPNA6, IRS2, DDRGK1, PCBP4, PTPMT1, HSPG2, ITGB4, OXA1L, HSDL1, G3BP1, TMEM185B, TRRAP, ZDHHC17, MKNK2, ANO8, MMADHC, CCT3, AKT1, ZNF100, DYNLL2,
POLDIP3, RGS9BP, PRPF19, TLE3, CEP78, ASXL1, NCOR2, BMS1, H4C5, IMPDH2, RHOBTB2, PKM, SSR3, VWA3B, NARS1, ZNF609, EXT1, ZDHHC5, GNL2, CHERP, SART3, DAG1, TET3, CBX4, PHLPP1,
CAD, DIP2B, PRPF8, TRIM23, TET2, SNRPD1, ZNF628, EIF3B, SDAD1, MCM8, IPO5, JPT2, MRPS28, CDKN1A, POLR3F, PTBP1, YTHDF1, MT-ND6, EXO1, CCAR2, ARHGEF10, GRIN2D, PXDN, RBM8A, DYRK1B,
USF2, ADIPOR2, APEH, HNRNPK, RBM23, PABPC1, TICAM1, POLR2A, TSPAN4, MIDN, SUGP2, IKZF4, UBP1, CAPZB, ABCA7, HCFC1, CDK12, USP54, GIGYF2, CHML, SMIM10L1, UBE2R2, ANKRD11, ACIN1, ABCF2,
KLF12, VEGFA, BRI3BP, PALM2AKAP2, EIF4A2, SBNO2, PI4KB, PLOD1, TUFM, KMT2A, EIF5AL1, ZC3H18, DAB2IP, AHDC1, GCH1, TRIM28, IER3, ZBTB7B, CAPN2, VCL, ARHGEF7, DOCK6, WWC3, SLC6A8, RBM33,
LTC4S, EED, ZNF275, PMAIP1, CDK9, DUSP6, NFIC, SSR1, HSP90B1, ZBTB7A, TAOK1, SBK1, DYNC2I2, CPSF1, FJX1, TAPBP, RAPH1, CSNK1D, SAMD4B, PRSS3, SMAD3, TAF4, DNAJC21, LYPLA2, ATP6V0E2,
NDST1, PRR12, SAP18, KMT2D, ABHD16A, ADAM19, SLC15A4, BACC1, LAMB2, TNPO3, NOL10, SLC5A6, WIPF2, SLC39A1, GAPDH, CTCF, WDR6, ARHGAP10, EP300, HDGFL2, MMP24OS, CALML5, SYNE2, SRCAP, BMF,
FIS1, FHOD1, DSC2, NDRG1, SRSF4, EPHB4, FLNA, PIBF1, CLPTM1, HNRNPDL, SON, MAP1B, MOV10, ERI1, KPNB1, MARCHF5, MTRNR2L3, TUBB, CCNL1, SUPT6H, TAF12, FOXM1, RNF167, KDELR1, SLC7A5,
POU4F1, HNRNPA2B1, PFN2, PLCD3, LGALS1, CNPY2, TTC3, SCARB2, KLHL7, ATP5F1A, PPP1R9B, TESK1, UGCG, PDZD8, HNRNPA0, CREBRF, RBM39, NELFB, KAT6B, TBCE, ERF, MESD, MAST4, LBR, HOXB7,
CCAR1, MYC, C8orf33, SEPTIN9, PATL1, FLNC, TALDO1, PHRF1, POLR2B, MAVS, RORB, CPSF6, HEATR1, SOX4, AKIRIN1, POLD2, RRP9, RPS13, ASF1B, SRRM1, KIF18B, NDUFS2, BIRC5, EIF5A, PPP1R11,
COL1A2, CD81

Targets supported by PAR-CLIP, qCLASH (6):
- CTC1 (CST telomere replication complex component 1)
- H4C3 (H4 clustered histone 3)
- RAB8A (RAB8A, member RAS oncogene family)
- SRRM2 (serine/arginine repetitive matrix 2)
- SRSF8 (serine and arginine rich splicing factor 8)
- TRA2B (transformer 2 beta homolog)

Targets supported by qCLASH (18):
- AAMP (angio associated migratory cell protein)
- ARPC2 (actin related protein 2/3 complex subunit 2)
- ARRDC4 (arrestin domain containing 4)
- ATP5MC3 (ATP synthase membrane subunit c locus 3)
- CMTM7 (CKLF like MARVEL transmembrane domain containing 7)
- ENSG00000258674
- GIT2 (GIT ArfGAP 2)
- HIC1 (HIC ZBTB transcriptional repressor 1)
- HOXD1 (homeobox D1)
- PLCG2 (phospholipase C gamma 2)
- RPL13A (ribosomal protein L13a)
- SELENOS (selenoprotein S)
- SENP3-EIF4A1 (SENP3-EIF4A1 readthrough (NMD candidate))
- TMEM256-PLSCR3 (TMEM256-PLSCR3 readthrough (NMD candidate))
- TRIM25 (tripartite motif containing 25)
- VARS1 (valyl-tRNA synthetase 1)
- VAT1L (vesicle amine transport 1 like)
- VPS35 (VPS35 retromer complex component)
